Therapeutic Target Database, successful target

Drugs by highest clinical status
Approved: SR141716A (antagonist); Marinol (agonist); NABILONE (inhibitor); Orlistat (inhibitor)
Phase 3: Tebipenem (antagonist)
Phase 2: SR-147778 (modulator); Nimacimab; AEF0117; GW-42004 (modulator); Conatumumab (agonist)
Phase 1: V-24343 (antagonist); ZY01 (antagonist); TM38837 (antagonist); GFB-024
Patented: Pyrazole derivative 39 (antagonist); Imidazole derivative 7 (antagonist); Azetidine-1-carboxamide derivative 3 (antagonist); Pyrazole derivative 40 (antagonist); Pyrazole derivative 53 (antagonist); Aminoazetidine derivative 1 (antagonist); Pyrazole derivative 4 (antagonist); Pyrazole derivative 20 (antagonist); Pyrazole derivative 57 (antagonist); Pyrazoline derivative 2 (antagonist); 1,2,4-triazole derivative 1 (antagonist); Aminoazetidine derivative 2 (antagonist); Pyrazole derivative 8 (antagonist); Furopyridine derivative 1 (antagonist); Diphenyl purine derivative 4 (antagonist); PMID26161824-Compound-69 (antagonist); Imidazole derivative 1 (antagonist); Pyrazoline derivative 4 (antagonist); Sulfonamide derivative 1 (antagonist); 4-methyl-4,5-dihydro-1H-pyrazole-3-carboxamide derivative 1 (antagonist); Pyrazole derivative 32 (antagonist); Purine derivative 1 (antagonist); Pyrazole derivative 15 (antagonist); 1,2,4-tri-substituted imidazoline derivative 1 (antagonist); N-(arylalkyl)-1H-indole-2-sulfonic acid amide derivative 1 (antagonist); N-(arylalkyl)-1H-indole-2-sulfonic acid amide derivative 2 (antagonist); Pyrazole derivative 36 (antagonist); Pyrazole derivative 30 (antagonist); Imidazole derivative 2 (antagonist); Purine derivative 3 (antagonist); Imidazole derivative 5 (antagonist); Pyrazolo[1,5-a]pyrimidine derivative 2 (antagonist); Pyrazole derivative 37 (antagonist); Pyrazole derivative 28 (antagonist); Purine derivative 2 (antagonist); PMID26161824-Compound-68 (antagonist); Sulfonylated piperazine derivative 4 (antagonist); Pyrazole derivative 60 (antagonist); Diphenyl purine derivative 1 (antagonist); Pyrazole derivative 7 (antagonist); Pyrazolo[1,5-a]pyrimidine derivative 3 (antagonist); Pyrido[2,3-d]pyrimidine derivative 2 (antagonist); Pyrazole derivative 12 (antagonist); Pyrazole derivative 58 (antagonist); 1,5-diphenylpyrrolidin-2-one derivative 2 (antagonist); Pyrazole derivative 35 (antagonist); Diaryl piperazine derivative 2 (antagonist); Pyrazolo[1,5-a]pyrimidine derivative 11 (antagonist); Pyrazole derivative 26 (antagonist); Imidazole derivative 3 (antagonist); Aminoazetidine derivative 7 (antagonist); Pyrazole derivative 22 (antagonist); Pyrazoline derivative 3 (antagonist); Pyrrole derivative 5 (antagonist); Sulfonylated piperazine derivative 1 (antagonist); Diphenyl purine derivative 5 (antagonist); Pyrazole derivative 27 (antagonist); Pyrazoline derivative 11 (antagonist); Pyrazole derivative 23 (antagonist); Diphenyl purine derivative 2 (antagonist)
Patented: Azetidine-1-carboxamide derivative 1 (antagonist); Pyrazolo[1,5-a]pyrimidine derivative 4 (antagonist); Pyrazoline derivative 1 (antagonist); Pyrazolo[1,5-a]pyrimidine derivative 5 (antagonist); Pyridotriazolopyrimidine derivative 1 (antagonist); Pyrazole derivative 19 (antagonist); Sulfonylated piperazine derivative 3 (antagonist); 1,2,3-triazole derivative 2 (antagonist); Imidazolidine-2,4-dione derivative 1 (antagonist); Pyrazolo[1,5-a]pyrimidine derivative 8 (antagonist); Pyrazolo[1,5-a]pyrimidine derivative 13 (antagonist); Pyrrole derivative 2 (antagonist); Pyrazole derivative 1 (antagonist); Pyrazole derivative 5 (antagonist); Pyrrole derivative 3 (antagonist); Tetra-hydro-1H-1,2,6-triazaazulene derivative 1 (antagonist); Pyrrole derivative 6 (antagonist); Pyrazole derivative 3 (antagonist); Heterocyclic-substituted 3-alkyl azetidine derivative 2 (antagonist); Diphenyl purine derivative 3 (antagonist); Azetidine derivative 1 (antagonist); N-phenyl-5-phenyl-pyrazolin-3-yl amide derivative 1 (antagonist); Piperazine derivative 1 (antagonist); Pyrazole derivative 25 (antagonist); Pyrido[2,3-d]pyrimidine derivative 1 (antagonist); Aminoazetidine derivative 4 (antagonist); Imidazole derivative 4 (antagonist); Amide derivative 1 (antagonist); N-phenyl-5-phenyl-pyrazolin-3-yl amide derivative 2 (antagonist); Imidazole derivative 6 (antagonist); Benzimidazole derivative 2 (antagonist); Pyrazole derivative 21 (antagonist); Pyrazole derivative 31 (antagonist); Pyrazole derivative 11 (antagonist); 1,2,4,5-tetra-substituted imidazole derivative 1 (antagonist); Diaryl morpholine derivative 1 (antagonist); Pyrazolo[1,5-a]pyrimidine derivative 12 (antagonist); Imidazolidine-2,4-dione derivative 2 (antagonist); Pyrazolo[1,5-a]pyrimidine derivative 6 (antagonist); Aminoazetidine derivative 8 (antagonist); Pyrazolo[1,5-a]pyrimidine derivative 7 (antagonist); Pyrazole derivative 2 (antagonist); Pyrrole derivative 1 (antagonist); Pyrazole derivative 6 (antagonist); Pyrazole derivative 29 (antagonist); Pyrazoline derivative 10 (antagonist); Pyrrole derivative 4 (antagonist); Pyrazole derivative 34 (antagonist); Sulfonylated piperazine derivative 5 (antagonist); Pyrazolo[1,5-a]pyrimidine derivative 10 (antagonist); Pyrazole derivative 13 (antagonist); Azetidine derivative 3 (antagonist); Pyrazole derivative 14 (antagonist); Piperazine derivative 2 (antagonist); Pyrazole derivative 18 (antagonist); Pyrazole derivative 59 (antagonist); N-phenyl-5-phenyl-pyrazolin-3-yl amide derivative 3 (antagonist); Pyrano[2,3-b]pyridine derivative 1 (antagonist); Hydrazide derivative 1 (antagonist); Azetidine derivative 4 (antagonist)
Patented: Pyrazole derivative 17 (antagonist); Pyrazoline derivative 5 (antagonist); 1,2,3-triazole derivative 1 (antagonist); Pyrazole derivative 24 (antagonist); Heterocyclic-substituted 3-alkyl azetidine derivative 1 (antagonist); Tetra-hydro-1H-1,2,6-triazaazulene derivative 2 (antagonist); Furopyridine derivative 2 (antagonist); Pyrazole derivative 38 (antagonist); Aminoazetidine derivative 5 (antagonist); 1,2,4,5-tetra-substituted imidazole derivative 2 (antagonist); Heterocyclic-substituted 3-alkyl azetidine derivative 3 (antagonist); 1,2,4-triazole derivative 2 (antagonist); Aminoazetidine derivative 9 (antagonist); Pyrano[2,3-b]pyridine derivative 2 (antagonist); Pyrazolo[1,5-a]pyrimidine derivative 9 (antagonist); Pyrazole derivative 33 (antagonist); PMID27215781-Compound-1 (agonist); Pyridotriazolopyrimidine derivative 2 (antagonist); Benzimidazole derivative 1 (antagonist); 1,5-diphenylpyrrolidin-2-one derivative 1 (antagonist); Aminoazetidine derivative 3 (antagonist); Sulfonylated piperazine derivative 2 (antagonist); Pyrazolo[1,5-a]pyrimidine derivative 1 (antagonist); Pyrazole derivative 54 (antagonist); Pyrazole derivative 16 (antagonist); Carboxamide derivative 1 (antagonist); Pyridotriazolopyrimidine derivative 3 (antagonist); Azetidine-1-carboxamide derivative 2 (antagonist); Diaryl piperazine derivative 1 (antagonist); Tricyclic phytocannabinoid derivative 2; 2-cycloalkyl resorcinol cannabinoid ligand derivative 1; PMID27215781-Compound-37; Tricyclic phytocannabinoid derivative 1; Phytocannabinoid/aminoalkylindole derivative 2; N,N-methylenebis-2-phenylacetamide and benzenesulfonamide derivative 3; Carbazole-3-carboxamide analog 1 (agonist); 2-cycloalkyl resorcinol cannabinoid ligand derivative 2; Cyano(dimethyl)methyl isoxazoles and [1,3,4]-thiadiazoles derivative 1 (agonist); Phytocannabinoid/aminoalkylindole derivative 1; PMID27215781-Compound-2 (agonist); N,N-methylenebis-2-phenylacetamide and benzenesulfonamide derivative 2; Cyano(dimethyl)methyl isoxazoles and [1,3,4]-thiadiazoles derivative 2 (agonist)
Discontinued in Phase 3: Taranabant (antagonist); CP-945598 (antagonist)
Discontinued in Phase 2: SLV319 (antagonist); AZD2207 (antagonist); AVE1625 (antagonist); KDS-2000 (agonist); KN-38-7271 (modulator)
Discontinued in Phase 1: PF-514273 (modulator); CBD cannabis derivative (antagonist); AZD1704 (antagonist); AZD1175 (antagonist); TAK-937 (modulator)
Preclinical: JD-5037 (agonist); CB1 antagonist, Bayer (antagonist)
Terminated: WIN-55212-2 (inhibitor); Dianicline+rimonabant (agonist)
Investigative: ACEA (agonist); N-ethyl-5,6-dip-tolylpyrazine-2-carboxamide (inhibitor); [123I]AM251 (antagonist); {[(9Z)-octadec-9-en-1-yl]sulfamoyl}amine (inhibitor); SEMIPLENAMIDE B (inhibitor); N-(3,3-Diphenyl)propyl-2-phenylacetamide (inhibitor); BMS-812204 (antagonist); 1-[bis(4-iodophenyl)methyl]-3-(4-bromophenyl)urea (inhibitor); AZ-599 (agonist); 1,5-bis(4-chlorophenyl)-1H-1,2,3-triazole (inhibitor); N-(4-methoxyphenyl)oleamide (inhibitor); Org27569 (modulator (allosteric modulator)); N-(4-methoxyphenethyl)oleamide (inhibitor); N-(3,5-dimethoxyphenethyl)oleamide (inhibitor); SEMIPLENAMIDE A (inhibitor); N-isopentyl-5,6-dip-tolylpyrazine-2-carboxamide (inhibitor); N-(2,4-dimethoxyphenethyl)oleamide (inhibitor); N-(cis-9-cis-12-octadecadienyl)sulfamide (inhibitor); N-(2-adamantyl)-N'-propylsulfamide (inhibitor); 3-Benzyl-5-methoxy-7-methylchromen-2-one (inhibitor); N-(3,5-dimethoxyphenethyl)docos-13-enamide (inhibitor); N-octadecyl-N'-propylsulfamide (inhibitor); AM251 (antagonist); CXB-029 (antagonist); CP-4497 (inhibitor); O-1812 (agonist); Dibenzothiazepines (agonist); 1-(bis(4-bromophenyl)methyl)-3-phenylurea (inhibitor); Anandamide (agonist); 1-[bis(4-chlorophenyl)methyl]-3-(4-chlorophenyl)- (inhibitor); N-methyl-5,6-dip-tolylpyrazine-2-carboxamide (inhibitor); 3-Benzyl-5-methoxychromen-2-one (inhibitor); Semiplenamide G (inhibitor); 1-(bis(4-chlorophenyl)methyl)-3-phenylurea (inhibitor); HU210 (agonist); 2-Benzylbenzo[f]chromen-3-one (inhibitor); 1-(2-morpholinoethyl)-1H-indol-3-yl acetate (inhibitor); N-phenyl-5,6-dip-tolylpyrazine-2-carboxamide (inhibitor); 1,3,5-triphenylimidazolidine-2,4-dione (inhibitor); N-(4-morpholinophenyl)docos-13-enamide (inhibitor); Methanandamide (antagonist); N-(2,4-dimethoxyphenethyl)docos-13-enamide (inhibitor); N-(1-adamantyl)-N'-propylsulfamide (inhibitor); N-(4-methoxybenzyl)oleamide (inhibitor); 1-[bis(4-bromophenyl)methyl]-3-phenylthiourea (inhibitor); PMID26161824C70 (antagonist); 1-(4-CHLOROPHENYL)-2-(2,4-DICHLOROPHENYL)-5-(METHYLSULFINYL)-N-(PIPERIDIN-1-YL)-1H-IMIDAZOLE-4-CARBOXAMIDE (ENANTIOMERIC MIX) (inhibitor); MK-5596 (agonist); N-(3-Phenyl)propyl-2,2-diphenylacetamide (inhibitor); 1,3,5-tris(4-chlorophenyl)imidazolidine-2,4-dione (inhibitor); N-isopropyl-5,6-dip-tolylpyrazine-2-carboxamide (inhibitor); 1-[bis(4-chlorophenyl)methyl]-3-phenylthiourea (inhibitor); LY320135 (antagonist); JWH-406 (inhibitor); JWH-405 (inhibitor); Isopropyl 4-nitrophenyl dodecylphosphonate (inhibitor); JWH-407 (inhibitor); 2'-amino-4-(1,1-dimethyl-heptyl)-biphenyl-2-ol (inhibitor); JWH-342 (inhibitor); JWH-404 (inhibitor)
Investigative: (2R)-N-(7'-(2-CHLOROPHENYL)-6'-(4-CHLOROPHENYL)-3',4'-DIHYDROSPIRO[CYCLOHEXANE-1,2'-PYRANO[2,3-B]PYRIDINE]-4'-YL)-2-HYDROXYPROPANAMIDE (ENANTIOMERIC MIX) (inhibitor); 3-Benzyl-5-isopropyl-8-methylchromen-2-one (inhibitor); (4-benzhydrylpiperazin-1-yl)(cyclohexyl)methanone (inhibitor); arachidonylcyclopropylamide (agonist); N-(7'-(2-CHLOROPHENYL)-6'-(4-CHLOROPHENYL)-3',4'-DIHYDROSPIRO[CYCLOHEXANE-1,2'-PYRANO[2,3-B]PYRIDINE]-4'-YL)-2-HYDROXY-2-METHYLPROPANAMIDE (ENANTIOMERIC MIX) (inhibitor); 5-(1,1-dimethyl-heptyl)-2-pyridin-3-yl-phenol (inhibitor); JWH-307 (inhibitor); JWH-133 (inhibitor); AM-4768 (inhibitor); AM-1715 (inhibitor); (1R,2R)-N-Arachidonoylcyclopropanolamide (inhibitor); 5-Methoxy-3-(2-methoxybenzyl)-2H-chromen-2-one (inhibitor); JWH-156 (inhibitor); JWH-292 (inhibitor); 4-cyanophenyl ethyl dodecylphosphonate (inhibitor); N-arachidonoyl-N-(2-hydroxyethyl)hydroxylamine (inhibitor); AM-1710 (inhibitor); Rac-trans-N-oleoylcyclopropanolamide (inhibitor); DELTA 8-TETRAHYDROCANNOBINOL (inhibitor); 4-benzhydryl-N-cyclohexylpiperazine-1-carboxamide (inhibitor); JWH-370 (inhibitor); JWH-392 (inhibitor); Octane-1-sulfonyl fluoride (inhibitor); [3H]WIN55212-2 (agonist); (2S)-N-(7'-(2-CHLOROPHENYL)-6'-(4-CHLOROPHENYL)-3',4'-DIHYDROSPIRO[CYCLOHEXANE-1,2'-PYRANO[2,3-B]PYRIDINE]-4'-YL)-2-HYDROXYPROPANAMIDE (ENANTIOMERIC MIX) (inhibitor); JWH-268 (inhibitor); JWH-440 (inhibitor); JWH-364 (inhibitor); JWH-345 (inhibitor); (E)-N-(4-methoxyphenyl)undec-2-enamide (inhibitor); 4'-amino-4-(1,1-dimethyl-heptyl)-biphenyl-2-ol (inhibitor); 4-(1,1-dimethyl-heptyl)-3'-methoxy-biphenyl-2-ol (inhibitor); A-796260 (inhibitor); 4-(1,1-dimethyl-heptyl)-2'-methoxy-biphenyl-2-ol (inhibitor); N-(6-(4-CHLOROPHENYL)-7-(2,4-DICHLOROPHENYL)-2,2-DIMETHYL-3,4-DIHYDRO-2H-PYRANO[2,3-B]PYRIDIN-4-YL)-2-HYDROXYACETAMIDE (ENANTIOMERIC MIX) (inhibitor); AM-411 (inhibitor); AM-630 (inhibitor); JWH-344 (inhibitor); JWH-229 (inhibitor); JWH-367 (inhibitor); JWH-385 (inhibitor); JWH-347 (inhibitor); N-(2-chloroethyl)icosa-5,8,11,14-tetraenamide (inhibitor); NAPHTHYRIDINONE (inhibitor); KM-233-M (inhibitor); JWH-368 (inhibitor); JWH-365 (inhibitor); N-(7-(2-CHLOROPHENYL)-6-(4-CHLOROPHENYL)-2,2-DIMETHYL-3,4-DIHYDRO-2H-PYRANO[2,3-B]PYRIDIN-4-YL)-2-HYDROXYACETAMIDE (ENANTIOMERIC MIX) (inhibitor); JWH-401 (inhibitor); AM-1714 (inhibitor); JWH-372 (inhibitor); JWH-325 (inhibitor); JWH-366 (inhibitor); JWH-442 (inhibitor); JWH-346 (inhibitor); O-arachidonoyl-N-(2-hydroxyethyl)hydroxylamine (inhibitor); (1S,2S)-N-Arachidonoylcyclopropanolamide (inhibitor); SCH-356036 (inhibitor); 3'-amino-4-(1,1-dimethyl-heptyl)-biphenyl-2-ol (inhibitor); JWH-150 (inhibitor)
Investigative: N-(6-(4-CHLOROPHENYL)-7-(2,4-DICHLOROPHENYL)-2,2-DIMETHYL-3,4-DIHYDRO-2H-PYRANO[2,3-B]PYRIDIN-4-YL)-3-HYDROXY-2,2-DIMETHYLPROPANAMIDE (ENANTIOMERIC MIX) (inhibitor); JWH-244 (inhibitor); N-(3-Phenyl)propyl-2-(4-bromophenylacetamide) (inhibitor); Rac-cis-N-arachidonoylcyclopropanolamide (inhibitor); 6-(4-CHLOROPHENYL)-7-(2,4-DICHLOROPHENYL)-N-((R)-1-HYDROXYETHYL)-1,2,2-TRIMETHYL-1,2,3,4-TETRAHYDRO-1,8-NAPHTHYRIDINE-4-CARBOXAMIDE (ENANTIOMERIC MIX) (inhibitor); (1S,2S)-N-Oleoylcyclopropanolamide (inhibitor); 5-Biphenyl-4-ylmethyl-2-isobutyl-2H-tetrazole (inhibitor); [3H]HU-243 (agonist); PRAVADOLINE (inhibitor); 4-benzhydryl-N-butylpiperazine-1-carboxamide (inhibitor); JWH-403 (inhibitor); AM-1241 (inhibitor); JWH-120 (inhibitor); JWH-309 (inhibitor); KM-233 (inhibitor); N-(1H-indazol-5-yl)icosa-5,8,11,14-tetraenamide (inhibitor); (1R,2S)-N-Oleoylcyclopropanolamide (inhibitor); JWH-308 (inhibitor); JWH-371 (inhibitor); JWH-373 (inhibitor); 6-(4-CHLOROPHENYL)-7-(2,4-DICHLOROPHENYL)-2,2-DIMETHYL-3,4-DIHYDRO-2H-PYRANO[2,3-B]PYRIDINE-4-CARBOXAMIDE (ENANTIOMERIC MIX) (inhibitor); (1R,2S)-N-Arachidonoylcyclopropanolamide (inhibitor); 6-(4-CHLOROPHENYL)-7-(2,4-DICHLOROPHENYL)-N-(1-HYDROXY-2-METHYLPROPAN-2-YL)-2,2-DIMETHYL-3,4-DIHYDRO-2H-PYRANO[2,3-B]PYRIDINE-4-CARBOXAMIDE (ENANTIOMERIC MIX) (inhibitor); JWH-147 (inhibitor); JWH-145 (inhibitor); Methyl icosylphosphonofluoridate (inhibitor); (E)-N-(4-methoxyphenethyl)undec-2-enamide (inhibitor); JWH-293 (inhibitor); JWH-146 (inhibitor); JWH-245 (inhibitor); Dodecane-1-sulfonyl fluoride (inhibitor); JWH-337 (inhibitor); cannabinol (agonist); AM-281 (inhibitor); JWH-348 (inhibitor); 3,4-diarylpyrazoline derivative (inhibitor); 1,4-dihydroindeno[1,2-c]-pyrazole (inhibitor); JWH-402 (inhibitor); N-arachidonoyl-O-(2-hydroxyethyl)hydroxylamine (inhibitor); JWH-297 (inhibitor); JWH-363 (inhibitor); Cis-N-oleoylcyclopropanolamide (inhibitor); JWH-324 (inhibitor); N-(3,3-Diphenyl)propyl-2,2-diphenylacetamide (inhibitor); JWH-243 (inhibitor); JWH-246 (inhibitor); (E)-N-(3,5-dimethoxyphenethyl)undec-2-enamide (inhibitor); JWH-369 (inhibitor); VER-156085 (inhibitor); (2R)-N-(6-(4-CHLOROPHENYL)-7-(2,4-DICHLOROPHENYL)-2,2-DIMETHYL-3,4-DIHYDRO-2H-PYRANO[2,3-B]PYRIDIN-4-YL)-2-HYDROXYPROPANAMIDE (ENANTIOMERIC MIX) (inhibitor); AM-404 (inhibitor); N-[6-(4-CHLOROPHENYL)-7-(2,4-DICHLOROPHENYL)-2,2-DIMETHYL-3,4-DIHYDRO-2H-PYRANO[2,3-B]PYRIDINE-4-YL]-4,4,4-TRIFLUORO-3-HYDROXYBUTANAMIDE (DIASTEREOMERIC MIX) (inhibitor); [3H]CP55940 (agonist); N-(6-(4-CHLOROPHENYL)-7-(2,4-DICHLOROPHENYL)-2,2-DIMETHYL-3,4-DIHYDRO-2H-PYRANO[2,3-B]PYRIDIN-4-YL)-3-HYDROXYPROPANAMIDE (ENANTIOMERIC MIX) (inhibitor); Isopropyl dodecylfluorophosphonate (inhibitor); N-(4-hydroxybenzyl)icosa-5,8,11,14-tetraenamide (inhibitor); 6-(4-CHLOROPHENYL)-7-(2,4-DICHLOROPHENYL)-N-(HYDROXYMETHYL)-1,2,2-TRIMETHYL-1,2,3,4-TETRAHYDRO-1,8-NAPHTHYRIDINE-4-CARBOXAMIDE (ENANTIOMERIC MIX) (inhibitor); VER-156084 (inhibitor); Chlorphrifos oxon (inhibitor); N-oleoylethanolamide (inhibitor)
Investigative: PARAOXON (inhibitor); 4-(4-butylpiperidin-1-yl)-1-o-tolylbutan-1-one (inhibitor)

Function: Mediates many cannabinoid-induced effects, acting, among others, on food intake, memory loss, gastrointestinal motility, catalepsy, ambulatory activity, anxiety, chronic pain. Signaling typically involves reduction in cyclic AMP. In the hypothalamus, may have a dual effect on mitochondrial respiration depending upon the agonist dose and possibly upon the cell type. Increases respiration at low doses, while decreases respiration at high doses. At high doses, CNR1 signal transduction involves G-protein alpha-i protein activation and subsequent inhibition of mitochondrial soluble adenylate cyclase, decrease in cyclic AMP concentration, inhibition of protein kinase A (PKA)-dependent phosphorylation of specific subunits of the mitochondrial electron transport system, including NDUFS2. In the hypothalamus, inhibits leptin-induced reactive oxygen species (ROS) formation and mediates cannabinoid-induced increase in SREBF1 and FASN gene expression. In response to cannabinoids, drives the release of orexigenic beta-endorphin, but not that of melanocyte-stimulating hormone alpha/alpha-MSH, from hypothalamic POMC neurons, hence promoting food intake. In the hippocampus, regulates cellular respiration and energy production in response to cannabinoids. Involved in cannabinoid-dependent depolarization-induced suppression of inhibition (DSI), a process in which depolarization of CA1 postsynaptic pyramidal neurons mobilizes eCBs, which retrogradely activate presynaptic CB1 receptors, transiently decreasing GABAergic inhibitory neurotransmission. Also reduces excitatory synaptic transmission. In superior cervical ganglions and cerebral vascular smooth muscle cells, inhibits voltage-gated Ca(2+) channels in a constitutive, as well as agonist-dependent manner. In cerebral vascular smooth muscle cells, cannabinoid-induced inhibition of voltage-gated Ca(2+) channels leads to vasodilation and decreased vascular tone. Induces leptin production in adipocytes and reduces LRP2-mediated leptin clearance in the kidney, hence participating in hyperleptinemia. In adipose tissue, CNR1 signaling leads to increased expression of SREBF1, ACACA and FASN genes. In the liver, activation by endocannabinoids leads to increased de novo lipogenesis and reduced fatty acid catabolism, associated with increased expression of SREBF1/SREBP-1, GCK, ACACA, ACACB and FASN genes. May also affect de novo cholesterol synthesis and HDL-cholesteryl ether uptake. Peripherally modulates energy metabolism. In high carbohydrate diet-induced obesity, may decrease the expression of mitochondrial dihydrolipoyl dehydrogenase/DLD in striated muscles, as well as that of selected glucose/ pyruvate metabolic enzymes, hence affecting energy expenditure through mitochondrial metabolism. In response to cannabinoid anandamide, elicits a proinflammatory response in macrophages, which involves NLRP3 inflammasome activation and IL1B and IL18 secretion. In macrophages infiltrating pancreatic islets, this process may participate in the progression of type-2 diabetes and associated loss of pancreatic beta-cells. G-protein coupled receptor for endogenous cannabinoids (eCBs), including N-arachidonoylethanolamide (also called anandamide or AEA) and 2-arachidonoylglycerol (2-AG), as well as phytocannabinoids, such as delta(9)-tetrahydrocannabinol (THC).
Class: GPCR rhodopsin
Synonyms: Cannabinoid CB1 receptor; CNR; CB-R; CANN6
Gene: CNR1
Target: Cannabinoid receptor 1 (CB1)
